cell cycle progression in G1 phase: abnormal
Saccharomyces cerevisiae S288C, Saccharomyces Genome Database phenotype annotations

Progression of cells through the G1 or first gap phase of the mitotic cell cycle, the interval between the completion of mitosis and the beginning of DNA synthesis.

Child terms with annotated genes: cell cycle progression in G1 phase: abnormal (methyl methanesulfonate) (1); cell cycle progression in G1 phase: abnormal (linoleic acid hydroperoxide) (1)

Genes whose perturbation gives this phenotype (114):
- AAC3 (ADP/ATP carrier protein AAC3): overexpression, classical genetics, see Table S8 for more details PMID:16455487
- AIM19 (Aim19p): overexpression, classical genetics, see Table S8 for more details PMID:16455487
- ALA1 (alanine--tRNA ligase): repressible, large-scale survey, accumulation of cells with a 1C DNA content indicative of a G1 arrest or delay PMID:16943325
- ANT1 (Ant1p): overexpression, classical genetics, see Table S8 for more details PMID:16455487
- ARC1 (Arc1p): overexpression, systematic mutation set, accumulation of cells with a 1C DNA content and an increased percentage of unbudded cells, indicativ PMID:18617996
- BRL1 (Brl1p): repressible, large-scale survey, accumulation of cells with a 1C DNA content indicative of a G1 arrest or delay PMID:16943325
- BUL1 (ubiquitin-ubiquitin ligase BUL1): overexpression, systematic mutation set, accumulation of cells with a 1C DNA content and an increased percentage of unbudded cells, indicativ PMID:18617996
- CDC1 (putative lipid phosphatase CDC1): repressible, large-scale survey, accumulation of cells with a 1C DNA content indicative of a G1 arrest or delay PMID:16943325
- CDC19 (pyruvate kinase CDC19): repressible, large-scale survey, accumulation of cells with a 1C DNA content indicative of a G1 arrest or delay PMID:16943325
- CDC25 (Ras family guanine nucleotide exchange factor CDC25): repressible, large-scale survey, accumulation of cells with a 1C DNA content indicative of a G1 arrest or delay PMID:16943325
- CDC34 (SCF E2 ubiquitin-protein ligase catalytic subunit CDC34): repressible, large-scale survey, accumulation of cells with a 1C DNA content indicative of a G1 arrest or delay PMID:16943325
- CDC4 (SCF ubiquitin ligase complex subunit CDC4): repressible, large-scale survey, accumulation of cells with a 1C DNA content indicative of a G1 arrest or delay PMID:16943325
- CDC42 (Rho family GTPase CDC42): repressible, large-scale survey, accumulation of cells with a 1C DNA content indicative of a G1 arrest or delay PMID:16943325
- CDC43 (protein geranylgeranyltransferase type I subunit CDC43): repressible, large-scale survey, accumulation of cells with a 1C DNA content indicative of a G1 arrest or delay PMID:16943325
- CTF13 (Ctf13p): repressible, large-scale survey, accumulation of cells with a 1C DNA content indicative of a G1 arrest or delay PMID:16943325
- CTH1 (putative mRNA-binding protein CTH1): overexpression, classical genetics, see Table S8 for more details PMID:16455487
- CYT1 (ubiquinol--cytochrome-c reductase catalytic subunit CYT1): overexpression, systematic mutation set, accumulation of cells with a 1C DNA content and an increased percentage of unbudded cells, indicativ PMID:18617996
- DPS1 (aspartate--tRNA ligase DPS1): repressible, large-scale survey, accumulation of cells with a 1C DNA content indicative of a G1 arrest or delay PMID:16943325
- DYS1 (deoxyhypusine synthase): repressible, large-scale survey, accumulation of cells with a 1C DNA content indicative of a G1 arrest or delay PMID:16943325
- ECM22 (Ecm22p): overexpression, classical genetics, see Table S8 for more details PMID:16455487
- EMW1 (tetratricopeptide repeat-containing protein EMW1): repressible, large-scale survey, accumulation of cells with a 1C DNA content indicative of a G1 arrest or delay PMID:16943325
- ENO2 (phosphopyruvate hydratase ENO2): overexpression, systematic mutation set, accumulation of cells with a 1C DNA content and an increased percentage of unbudded cells, indicativ PMID:18617996
- ESF2 (RNA-binding ATPase activator ESF2): repressible, large-scale survey, accumulation of cells with a 1C DNA content indicative of a G1 arrest or delay PMID:16943325
- FAR1 (cyclin-dependent protein serine/threonine kinase inhibiting protein FAR1): overexpression, classical genetics, see Table S8 for more details PMID:16455487
- FCP1 (protein serine/threonine phosphatase): overexpression, classical genetics, see Table S8 for more details PMID:16455487
- FEX2 (fluoride transporter): overexpression, classical genetics, see Table S8 for more details PMID:16455487
- FIS1 (Fis1p): overexpression, classical genetics, see Table S8 for more details PMID:16455487
- FLX1 (flavin adenine dinucleotide transporter FLX1): overexpression, classical genetics, see Table S8 for more details PMID:16455487
- FRS1 (phenylalanine--tRNA ligase subunit beta): repressible, large-scale survey, accumulation of cells with a 1C DNA content indicative of a G1 arrest or delay PMID:16943325
- FSF1 (Fsf1p): overexpression, classical genetics, see Table S8 for more details PMID:16455487
- GAR1 (H/ACA snoRNP pseudouridylase subunit GAR1): overexpression, classical genetics, see Table S8 for more details PMID:16455487
- GAT4 (Gat4p): overexpression, systematic mutation set, accumulation of cells with a 1C DNA content and an increased percentage of unbudded cells, indicativ PMID:18617996
- GDS1 (Gds1p): overexpression, classical genetics, see Table S8 for more details PMID:16455487
- GOS1 (Gos1p): overexpression, systematic mutation set, accumulation of cells with a 1C DNA content and an increased percentage of unbudded cells, indicativ PMID:18617996
- GPA1 (guanine nucleotide-binding protein subunit alpha): repressible, large-scale survey, accumulation of cells with a 1C DNA content indicative of a G1 arrest or delay PMID:16943325
- GZF3 (Gzf3p): overexpression, classical genetics, see Table S8 for more details PMID:16455487
- HAC1 (transcription factor HAC1): overexpression, classical genetics, see Table S8 for more details PMID:16455487
- HHO1 (histone H1): overexpression, systematic mutation set, accumulation of cells with a 1C DNA content, indicative of a G1 phase delay or arrest PMID:18617996
- ICY1 (Icy1p): overexpression, classical genetics, see Table S8 for more details PMID:16455487
- IES3 (Ies3p): overexpression, systematic mutation set, accumulation of cells with a 1C DNA content and an increased percentage of unbudded cells, indicativ PMID:18617996
- IMG1 (mitochondrial 54S ribosomal protein bL19m IMG1): overexpression, systematic mutation set, accumulation of cells with a 1C DNA content and an increased percentage of unbudded cells, indicativ PMID:18617996
- INO2 (Ino2p): overexpression, classical genetics, see Table S8 for more details PMID:16455487
- JIP5 (Jip5p): repressible, large-scale survey, accumulation of cells with a 1C DNA content indicative of a G1 arrest or delay PMID:16943325
- KEL1 (Kel1p): overexpression, classical genetics, see Table S8 for more details PMID:16455487
- LCP5 (small subunit rRNA maturation protein LCP5): repressible, large-scale survey, accumulation of cells with a 1C DNA content indicative of a G1 arrest or delay PMID:16943325
- MET4 (Met4p): overexpression, classical genetics, see Table S8 for more details PMID:16455487
- MIG1 (transcription factor MIG1): overexpression, classical genetics, see Table S8 for more details PMID:16455487
- MIG3 (Mig3p): overexpression, systematic mutation set, accumulation of cells with a 1C DNA content and an increased percentage of unbudded cells, indicativ PMID:18617996
- MRX19 (Mrx19p): overexpression, classical genetics, see Table S8 for more details PMID:16455487
- MRX21 (Mrx21p): overexpression, classical genetics, see Table S8 for more details PMID:16455487
- MSA1 (Msa1p): overexpression, classical genetics, see Table S8 for more details PMID:16455487
- MYO2 (myosin 2): repressible, large-scale survey, accumulation of cells with a 1C DNA content indicative of a G1 arrest or delay PMID:16943325
- MZM1 (Mzm1p): overexpression, systematic mutation set, accumulation of cells with a 1C DNA content and an increased percentage of unbudded cells, indicativ PMID:18617996
- NCB2 (negative cofactor 2 transcription regulator complex subunit NCB2): overexpression, systematic mutation set, accumulation of cells with a 1C DNA content and an increased percentage of unbudded cells, indicativ PMID:18617996
- NNK1 (protein kinase NNK1): overexpression, classical genetics, see Table S8 for more details PMID:16455487
- NPR3 (Npr3p): overexpression, classical genetics, see Table S8 for more details PMID:16455487
- NUP57 (FG-nucleoporin NUP57): repressible, large-scale survey, accumulation of cells with a 1C DNA content indicative of a G1 arrest or delay PMID:16943325
- ODC1 (mitochondrial 2-oxodicarboxylate carrier): overexpression, classical genetics, see Table S8 for more details PMID:16455487
- ORC1 (origin recognition complex subunit 1): repressible, large-scale survey, accumulation of cells with a 1C DNA content indicative of a G1 arrest or delay PMID:16943325
- PBR1 (putative oxidoreductase): repressible, large-scale survey, accumulation of cells with a 1C DNA content indicative of a G1 arrest or delay PMID:16943325
- PDE2 (3',5'-cyclic-nucleotide phosphodiesterase PDE2): overexpression, classical genetics, see Table S8 for more details PMID:16455487
- PHO81 (Pho81p): overexpression, classical genetics, see Table S8 for more details PMID:16455487
- PML1 (Pml1p): overexpression, classical genetics, see Table S8 for more details PMID:16455487
- PPH21 (phosphoprotein phosphatase 2A catalytic subunit PPH21): overexpression, classical genetics, see Table S8 for more details PMID:16455487
- PPH22 (phosphoprotein phosphatase 2A catalytic subunit PPH22): overexpression, classical genetics, see Table S8 for more details PMID:16455487
- PRM1 (pheromone-regulated protein PRM1): overexpression, classical genetics, see Table S8 for more details PMID:16455487
- PRT1 (translation initiation factor eIF3 core subunit b): repressible, large-scale survey, accumulation of cells with a 1C DNA content indicative of a G1 arrest or delay PMID:16943325
- PUF4 (Puf4p): overexpression, classical genetics, see Table S8 for more details PMID:16455487
- PUT3 (Put3p): overexpression, classical genetics, see Table S8 for more details PMID:16455487
- RGR1 (Rgr1p): overexpression, classical genetics, see Table S8 for more details PMID:16455487
- RIM4 (Rim4p): overexpression, classical genetics, see Table S8 for more details PMID:16455487
- RPA14 (DNA-directed RNA polymerase I subunit RPA14): overexpression, systematic mutation set, accumulation of cells with a 1C DNA content and an increased percentage of unbudded cells, indicativ PMID:18617996
- RPL14B (60S ribosomal protein eL14 RPL14B): overexpression, systematic mutation set, accumulation of cells with a 1C DNA content and an increased percentage of unbudded cells, indicativ PMID:18617996
- RRN11 (Rrn11p): repressible, large-scale survey, accumulation of cells with a 1C DNA content indicative of a G1 arrest or delay PMID:16943325
- RRN6 (Rrn6p): repressible, large-scale survey, accumulation of cells with a 1C DNA content indicative of a G1 arrest or delay PMID:16943325
- RSA1 (Rsa1p): overexpression, classical genetics, see Table S8 for more details PMID:16455487
- SCM4 (Scm4p): overexpression, classical genetics, see Table S8 for more details PMID:16455487
- SCO2 (putative thioredoxin peroxidase SCO2): overexpression, classical genetics, see Table S8 for more details PMID:16455487
- SHY1 (cytochrome oxidase assembly protein SHY1): overexpression, systematic mutation set, accumulation of cells with a 1C DNA content and an increased percentage of unbudded cells, indicativ PMID:18617996
- SKO1 (Sko1p): overexpression, systematic mutation set, accumulation of cells with a 1C DNA content and an increased percentage of unbudded cells, indicativ PMID:18617996
- SKP2 (putative SCF ubiquitin ligase complex subunit SKP2): overexpression, classical genetics, see Table S8 for more details PMID:16455487
- SMC3 (cohesin subunit SMC3): repressible, large-scale survey, accumulation of cells with a 1C DNA content indicative of a G1 arrest or delay PMID:16943325
- SMC5 (DNA repair ATPase SMC5): repressible, large-scale survey, accumulation of cells with a 1C DNA content indicative of a G1 arrest or delay PMID:16943325
- SOK2 (Sok2p): overexpression, classical genetics, see Table S8 for more details PMID:16455487
- STE4 (G protein subunit beta): overexpression, classical genetics, see Table S8 for more details PMID:16455487
- SYF1 (mRNA splicing protein SYF1): repressible, large-scale survey, accumulation of cells with a 1C DNA content indicative of a G1 arrest or delay PMID:16943325
- TFC8 (transcription factor TFIIIC subunit TFC8): repressible, large-scale survey, accumulation of cells with a 1C DNA content indicative of a G1 arrest or delay PMID:16943325
- TIF6 (translation initiation factor 6): repressible, large-scale survey, accumulation of cells with a 1C DNA content indicative of a G1 arrest or delay PMID:16943325
- TMA64 (Tma64p): overexpression, systematic mutation set, accumulation of cells with a 1C DNA content and an increased percentage of unbudded cells, indicativ PMID:18617996
- TOM22 (Tom22p): overexpression, classical genetics, see Table S8 for more details PMID:16455487
- TOM5 (Tom5p): overexpression, classical genetics, see Table S8 for more details PMID:16455487
- TOM7 (Tom7p): overexpression, classical genetics, see Table S8 for more details PMID:16455487
- TRM112 (RNA methylation protein TRM112): repressible, large-scale survey, accumulation of cells with a 1C DNA content indicative of a G1 arrest or delay PMID:16943325
- TRM5 (tRNA (guanine) methyltransferase): overexpression, systematic mutation set, accumulation of cells with a 1C DNA content and an increased percentage of unbudded cells, indicativ PMID:18617996
- TSR2 (Tsr2p): overexpression, classical genetics, see Table S8 for more details PMID:16455487
- UPC2 (Upc2p): overexpression, classical genetics, see Table S8 for more details PMID:16455487
- URN1 (Urn1p): overexpression, systematic mutation set, accumulation of cells with a 1C DNA content and an increased percentage of unbudded cells, indicativ PMID:18617996
- VAB2 (Vab2p): overexpression, classical genetics, see Table S8 for more details PMID:16455487
- WHI4 (Whi4p): overexpression, classical genetics, see Table S8 for more details PMID:16455487
- WHI5 (transcriptional repressor WHI5): null, classical genetics, stationary, G1 arrest is delayed and incomplete in the null mutant as cells transition from log to stationary ph PMID:36406959; overexpression, classical genetics, overexpression results in an accumulation of cells in the G1 phase of the cell cycle, but does not a PMID:38233717
- XBP1 (Xbp1p): overexpression, classical genetics, see Table S8 for more details PMID:16455487
- YBP1 (Ybp1p): overexpression, classical genetics, see Table S8 for more details PMID:16455487
- YDL129W (uncharacterized protein): overexpression, classical genetics, see Table S8 for more details PMID:16455487
- YDR249C (uncharacterized protein): overexpression, classical genetics, see Table S8 for more details PMID:16455487
- YEL045C: overexpression, classical genetics, see Table S8 for more details PMID:16455487
- YHR020W (proline--tRNA ligase): repressible, large-scale survey, accumulation of cells with a 1C DNA content indicative of a G1 arrest or delay PMID:16943325
- YIF1 (protein transporter YIF1): repressible, large-scale survey, accumulation of cells with a 1C DNA content indicative of a G1 arrest or delay PMID:16943325
- YJU2 (mRNA splicing protein YJU2): repressible, large-scale survey, accumulation of cells with a 1C DNA content indicative of a G1 arrest or delay PMID:16943325
- YLL037W: repressible, large-scale survey, accumulation of cells with a 1C DNA content indicative of a G1 arrest or delay PMID:16943325
- YLL066W-B (uncharacterized protein): overexpression, systematic mutation set, accumulation of cells with a 1C DNA content and an increased percentage of unbudded cells, indicativ PMID:18617996
- YMC1 (organic acid transporter): overexpression, classical genetics, see Table S8 for more details PMID:16455487
- YOR131C (putative haloacid dehalogenase-like hydrolase): overexpression, systematic mutation set, accumulation of cells with a 1C DNA content and an increased percentage of unbudded cells, indicativ PMID:18617996
- YOR218C: repressible, large-scale survey, accumulation of cells with a 1C DNA content indicative of a G1 arrest or delay PMID:16943325
- ZIM17 (Zim17p): repressible, large-scale survey, accumulation of cells with a 1C DNA content indicative of a G1 arrest or delay PMID:16943325

Further genes annotated to more specific terms (2):
OCA1, GCN4
